Set: glucose:sodium symporter activity
Species: Homo sapiens
Database: Harmonizome dataset GO Molecular Function Annotations 2023
Description: Catalysis of the transfer of a solute or solutes from one side of a membrane to the other according to the reaction: glucose(out) + Na+(out) = glucose(in) + Na+(in). (Gene Ontology, GO_0005412)
Link: http://amigo.geneontology.org/amigo/term/GO:0005412
Set type: molecular function
Association: gene-molecular function associations from curated gene annotations
Measurement: association by literature curation

Genes (7):
SLC5A1, SLC5A10, SLC5A11, SLC5A2, SLC5A3, SLC5A4, SLC5A9
